# male infertility

Organism: Homo sapiens
Source: GenCC gene-disease validity submissions

Genes (6):
- SEPTIN4 (septin 4): strong (autosomal recessive, PanelApp Australia) PMID:15737930 PMID:15737931
- MCM9 (minichromosome maintenance 9 homologous recombination repair factor): limited (autosomal recessive, Ambry Genetics)
- DNAH3 (dynein axonemal heavy chain 3): limited (autosomal recessive, Ambry Genetics)
- KATNAL2 (katanin catalytic subunit A1 like 2): moderate (autosomal recessive, PanelApp Australia) PMID:21572417 PMID:22495306
- ADAM20 (ADAM metallopeptidase domain 20): limited (autosomal dominant, Ambry Genetics)
- ACTL7A (actin like 7A): limited (autosomal recessive, Ambry Genetics)

Identifier: MONDO:0005372
